# SEC23IP

Organism: Homo sapiens
Source: Harmonizome dataset Pathway Commons Protein-Protein Interactions
Set type: interacting protein
Association: protein-protein associations from low-throughput or high-throughput protein-protein interaction data
Measurement: association by data aggregation

SEC23 interacting protein. This gene encodes a member of the phosphatidic acid preferring-phospholipase A1 family. The encoded protein is localized to endoplasmic reticulum exit sites and plays a critical role in ER-Golgi transport as part of the multimeric coat protein II complex. An orthologous gene in frogs is required for normal neural crest cell development, suggesting that this gene may play a role in Waardenburg syndrome neural crest defects. Alternatively spliced transcript variants have been observed for this gene. [provided by RefSeq, Feb 2011] (NCBI Entrez Gene Database, 11196)

Genes (25):
- DSTN (destrin, actin depolymerizing factor)
- HERC2 (HECT and RLD domain containing E3 ubiquitin protein ligase 2)
- HNF4A (hepatocyte nuclear factor 4 alpha)
- KYNU (kynureninase)
- MTHFSD (methenyltetrahydrofolate synthetase domain containing)
- NUDCD2 (NudC domain containing 2)
- PCNA (proliferating cell nuclear antigen)
- PDCD6 (programmed cell death 6)
- PDCD6IP (programmed cell death 6 interacting protein)
- POLD4 (DNA polymerase delta 4, accessory subunit)
- PRDX2 (peroxiredoxin 2)
- SEC31A (SEC31 homolog A, COPII component)
- SEPTIN11 (septin 11)
- SSU72 (SSU72 homolog, RNA polymerase II CTD phosphatase)
- TBC1D13 (TBC1 domain family member 13)
- TPI1 (triosephosphate isomerase 1)
- TPM3 (tropomyosin 3)
- TSG101 (tumor susceptibility 101)
- UBC (ubiquitin C)
- UBE2H (ubiquitin conjugating enzyme E2 H)
- URM1 (ubiquitin related modifier 1)
- WWOX (WW domain containing oxidoreductase)
- XIAP (X-linked inhibitor of apoptosis)
- ZNF518B (zinc finger protein 518B)
- ZNF593 (zinc finger protein 593)

Link: http://www.ncbi.nlm.nih.gov/gene/11196
